PMC7178030 F1
Homo sapiens, Enrichr library PFOCR Pathways 2023

Study: PMC7178030
Set type: genes read from a pathway figure of a published paper
Resource: https://pfocr.wikipathways.org/

Genes (22):
- AMH (anti-Mullerian hormone)
- DHH (desert hedgehog signaling molecule)
- DHX37 (DEAH-box helicase 37)
- EMX2 (empty spiracles homeobox 2)
- FGF9 (fibroblast growth factor 9)
- FGFR2 (fibroblast growth factor receptor 2)
- FOXL2 (forkhead box L2)
- GATA4 (GATA binding protein 4)
- LEF1 (lymphoid enhancer binding factor 1)
- LHX9 (LIM homeobox 9)
- NR0B1 (nuclear receptor subfamily 0 group B member 1)
- NR2F2 (nuclear receptor subfamily 2 group F member 2)
- PBX1 (PBX homeobox 1)
- PTGDS (prostaglandin D2 synthase)
- SOX3 (SRY-box transcription factor 3)
- SOX8 (SRY-box transcription factor 8)
- SOX9 (SRY-box transcription factor 9)
- SRY (sex determining region Y)
- WNT4 (Wnt family member 4)
- WT1 (WT1 transcription factor)
- ZFPM2 (zinc finger protein, FOG family member 2)
- ZNRF3 (zinc and ring finger 3)
